Organism: Homo sapiens
Source: ChEA3 tissue library, cervix
Content: genes co-expressed with the factor in samples of this tissue

Co-expressed genes (300):
SF3A2, SPINDOC, SYVN1, STX1A, FHL3, PPP6R1, PRR14, ZYX, SAMD1, TSC22D4, C8orf58, STXBP2, WIZ, ELK1, SGTA, HMGA1, RPL28, IER3, PIGT, UBQLN4, CHERP, SAMD10, CRTC2, BORCS8-MEF2B, BAG6,
RAVER1, ZFPL1, FARSA, BTBD2, EEFSEC, KCTD5, NFKBIL1, AGPAT2, MAP1S, MBD6, PPP4C, PRKCSH, CCDC86, CPTP, R3HDM4, BCL9L, LY6K, ADRM1, ALDOA, NACC1, RARA, ELF4, GYS1, DDA1, SEMA4B,
RNF44, PLP2, CDC37, SCAMP2, NOC4L, ZNF768, PFKP, IZUMO4, PRKAR1B, SYDE1, RNF208, PPP1R14B, ARRDC2, SCAF1, GNMT, TFE3, RP11-565P22.6, SERPINF2, S100A16, PLIN3, NOL3, GIT1, TCF3, SOWAHC, CAMSAP3,
CIZ1, DOHH, SF1, EMD, ATXN2L, SETD1A, MEN1, APEX2, MED25, GATA2, FKBP8, FBRSL1, ZNF672, GRB7, ARAF, ZNF653, TNFRSF1A, NUS1P1, RIN1, HCG4B, PGLS, ZNF395, HSPBP1, RPS2, UPF1,
HHLA1, LYPLA2, MGAT4B, ITGA5, CYBA, TMEM164, POM121C, SMYD5, C19orf33, FPGS, RAD23A, GPX1, FOLR1, POLR2E, PRDX5, DMTN, INTS5, MISP, TNNT1, NTS, SEZ6L2, FNTB, ZNF865, MMP23B, SF3B4,
NR1D1, PTPN23, F8A1, TUBB4B, ZNF784, CLDN9, TUBA4A, C11orf24, EEF2, RHOF, B4GALT7, LOXL2, UBE2S, EIF3G, NR1H2, BCL7B, SLX9, POLD2, C1orf226, AC004057.1, FXYD5, GDI1, ZMIZ2, AC005943.2, RUSF1,
ABHD17C, TMEM214, CDC34, AC005077.14, RPS28P7, NCLN, PRRC2A, KIAA2013, C3, RHOC, LRP5, RAB40C, MKNK2, SEPTIN9, SRMS, GMEB2, FOXF2, C10orf90, TOR4A, FBRS, PCGF2, POM121, U2AF2, EIF4EBP1, POLD1,
DVL1, HYI, ZNF282, PRPF19, CFB, FZD10, CTD-2135J3.4, CPNE9, PPDPF, PTPRH, GARIN5A, ECE2, SLC19A1, SCAMP3, ZNF358, PITPNM1, RHPN2, VPS37C, CCDC120, GNB2, FCHO1, GORASP1, HLA-U, RRAS, RPL18,
CREB3L3, ATF5, INTS15, UROC1, RPS2P5, GPRC5A, SNX33, CYSRT1, TEAD4, DHX37, GAPDH, RPS3, IRAK1, CDK16, HOXC10, RAB11B, RASGEF1C, RNF40, FOXC1, COPE, MRPS18A, COL4A6, RPS5, RBM42, YIPF2,
MAP3K10, UBASH3A, RHOT1P1, PPAN-P2RY11, SMG7, GAGE2E, RPL18A, WASH7P, SLPI, JUP, HYAL3, RP11-274B21.4, BABAM1, KLF5, RP13-128O4.3, MEF2D, PSMD4P1, TMEM11, PHETA1, DNASE1L1, B4GALT2, PTBP1, RP11-460E7.8, RRP9, KIAA0319,
AC234582.1, SPACDR, XAB2, RPS6KA4, CSK, HMG20B, SLC44A3-AS1, BANF1P2, ZIC3, PCIF1, ALX1, OTUD5, AL109927.1, RPL29, OSBP2, RPP25, TK1, IPO4, SLC2A1, ACD, DNTTIP1, AIP, SCNN1D, PREB, STX5,
ADM, CYP2W1, SLC6A10P, CA9, USP21, SPRYD3, PAGR1, ZNF524, IL33R, NXPE2, CHMP1A, ARID3C, MAFK, EIF3B, RPL13AP20, IFITM10, UBAP2L, IL22RA1, SLC45A3, RP11-599J14.2, FBL, CRIP1, PRCC, MRPL10, ESRRA

Transcription factor: RELA (RELA proto-oncogene, NF-kB subunit)
